centrosome separation
Sus scrofa, Gene Ontology annotations

The process in which duplicated centrosome components move away from each other. The centriole pair within each centrosome becomes part of a separate microtubule organizing center that nucleates a radial array of microtubules called an aster. The two asters move to opposite sides of the nucleus to form the two poles of the mitotic spindle.

Identifier: GO:0051299
Parent terms: is a cell cycle process; part of centrosome cycle
Child terms with annotated genes: mitotic centrosome separation (2)
Aspect: biological process
Evidence codes: IBA biological aspect of ancestor; IEA electronic annotation

Genes annotated directly (2):
- CNTROB (centrobin, centriole duplication and spindle assembly protein): involved in, IBA; IEA
- NEK2 (NIMA related kinase 2): involved in, IEA

Further genes annotated to more specific terms (2):
AURKA, NUP62
